Organism: Homo sapiens
Source: Enrichr library PFOCR Pathways 2023
Set type: genes read from a pathway figure of a published paper
Resource: https://pfocr.wikipathways.org/

Genes (11):
C5 THBD CFD CFI C7 TCN1 CFB CFH C9 C3 C6

Set: PMC4918710 F1
Study: PMC4918710
